Organism: Mus musculus
Source: miEAA, GO Annotations indirect mature

microRNAs (38):
- mmu-miR-1192
- mmu-miR-130b-3p
- mmu-miR-141-3p
- mmu-miR-145a-5p
- mmu-miR-149-5p
- mmu-miR-15a-5p
- mmu-miR-181b-5p
- mmu-miR-1896
- mmu-miR-1930-5p
- mmu-miR-199a-5p
- mmu-miR-200a-3p
- mmu-miR-2136
- mmu-miR-23a-3p
- mmu-miR-23b-3p
- mmu-miR-297b-3p
- mmu-miR-29b-2-5p
- mmu-miR-29b-3p
- mmu-miR-3064-5p
- mmu-miR-3085-3p
- mmu-miR-31-5p
- mmu-miR-323-3p
- mmu-miR-335-3p
- mmu-miR-343
- mmu-miR-3473c
- mmu-miR-34a-5p
- mmu-miR-34b-5p
- mmu-miR-466a-3p
- mmu-miR-466d-3p
- mmu-miR-466d-5p
- mmu-miR-466e-3p
- mmu-miR-466i-5p
- mmu-miR-466k
- mmu-miR-466l-5p
- mmu-miR-466n-3p
- mmu-miR-467g
- mmu-miR-495-3p
- mmu-miR-669m-3p
- mmu-miR-760-3p

microRNA set: negative regulation of macrophage cytokine production (GO:0010936)
